GO term: negative regulation of T cell receptor signaling pathway
Species: Sus scrofa
Database: Gene Ontology annotations
Description: Any process that stops, prevents, or reduces the frequency, rate or extent of signaling pathways initiated by the cross-linking of an antigen receptor on a T cell.
Identifier: GO:0050860
Synonyms: down regulation of T cell receptor signaling pathway; down-regulation of T cell receptor signaling pathway; downregulation of T cell receptor signaling pathway; negative regulation of T cell receptor signalling pathway; negative regulation of T lymphocyte receptor signaling pathway; negative regulation of T lymphocyte receptor signalling pathway
Parent terms: is a regulation of T cell receptor signaling pathway; is a negative regulation of antigen receptor-mediated signaling pathway
Regulates: negatively regulates T cell receptor signaling pathway
Aspect: biological process
Evidence codes: IBA biological aspect of ancestor; IEA electronic annotation; ISS sequence or structural similarity

Genes annotated directly (5):
- CD274 (CD274 molecule): involved in, IBA; IEA
- UBASH3A (ubiquitin associated and SH3 domain containing A): involved in, IBA
- PVRIG (PVR related immunoglobulin domain containing): involved in, IEA; IBA
- FYN (FYN proto-oncogene, Src family tyrosine kinase): involved in, ISS; IEA
- DUSP3 (dual specificity phosphatase 3): involved in, IBA; IEA

Genes annotated directly: involved in, IEA (15):
SLA2, EZR, PDCD1, PTPRJ, GBP1, NCK1, PTPN11, CTLA4, SH2D1A, CBL, LAPTM5, FGL1, LAG3, DUSP22, BTRC
